Relations of Homo sapiens FBXL17 in MSigDB transcription factor motif sets, through Pathway Commons

FBXL17 has its expression controlled by ESRRA; TCF3.